Organism: Homo sapiens
Source: Harmonizome dataset DepMap CRISPR Gene Dependency
Set type: cell line
Association: gene-cell line associations by sensitivity of cell line to gene knockdown
Measurement: relative cell proliferation

Genes (174):
MMP2, HLA-DMB, OR10K2, PEX26, PEX14, PEX5, PYHIN1, KRT18, PEX2, ACOX1, KCNJ3, CD5L, HSD17B4, PCDHAC2, F5, PEX10, LAX1, DRC7, CES3, IGFN1, GPR25, RNF25, OR6C76, SERPINC1, MS4A8,
C12orf56, CNTN5, CTNNA1, DNAH12, SPATA31A3, PEX3, NAP1L3, CTNND1, TMEM8B, OR52E4, FOXM1, GPR37L1, ABCC12, TMEM9, NADSYN1, KRT82, SACK1H, CAPN5, TMEM213, HYCC1, PEX6, PEX1, OR10A3, LARP4, ABCD1,
TMEM217, DRC2, SLC17A9, ITGA3, OR51B4, TEAD4, CETN1, MOGAT2, PCDHB1, C6orf15, CKLF, YIPF5, HABP2, PCK1, NLRC5, ANG, NPAS1, MMP27, GIMAP6, KCTD21, DNAJC13, SORCS3, CPXCR1, PEX13, ZNF831,
IER3IP1, VSX2, MKRN2, OR5J2, OSBPL2, SLC5A4, ENHO, OR2Z1, LHFPL7, NCDN, OR4D6, KLHL12, SYT2, SHROOM1, FOXRED2, AIM2, TMUB2, GARIN1B, HACL2, GLYCTK, KIAA1614, ZNF319, CST5, KLHL3, VSIG8,
TRPC7, OR5L2, CA1, GSG1L, PDZD7, DEFB131A, CYP2C8, HOXC6, KIF20B, LRRC32, DRG2, PHOX2A, RANBP9, TACR3, CHRNA9, IQCE, GAL3ST1, TIPE2, DNAJC5B, OR9K2, XYLT1, FAM78B, CDV3, ZDHHC1, PKP4,
SLAMF7, SHANK1, TRIT1, FIS1, SREBF1, FADS2, CCDC51, ARHGAP9, SLC9A5, OR51T1, HLA-DQA2, FAM171A2, C3orf18, CES5A, LACRT, TPSG1, SP7, IQCF1, HOXB1, TP73, PEX12, CRTAC1, KRT13, SPINK14, MTFR1,
KRT83, OR4D1, BEST1, NFE2, C3orf22, ITLN2, TAPT1, OR2AP1, BPIFA1, GAREM2, OR6N1, CD58, UGT2A1, RNF41, PLEKHB1, KIF12, ILK, BRMS1, IQCF3, C5orf24, LIN37, SYT9, OR52N1, LRRC37B

Gene list: TE1
Esophageal Squamous Cell Carcinoma cell line (Cancer Dependency Map)
Link: https://depmap.org/portal/cell_line/ACH-000647
